multisystemic
Homo sapiens, Harmonizome dataset GeneRIF Biological Term Annotations

Set type: biological term
Association: gene-biological term associations from literature-supported statements describing functions of genes
Measurement: association by literature curation

Genes (8):
TNS3, TNFRSF1A, EXOC6B, GBE1, MT-TL1, SRD5A3, TWNK, MGME1
